Organism: Homo sapiens
Source: Alliance of Genome Resources disease annotations
Evidence codes: IAGP association of genotype and phenotype; IEA electronic annotation

Associated genes (1):
- GJA1 (gap junction protein alpha 1): implicated via orthology, IEA based on Gja1 (Mmu) | implicated, IAGP

Disease: autosomal recessive craniometaphyseal dysplasia
A craniometaphyseal dysplasia that has material basis in homozygous mutation in the GJA1 gene on chromosome 6q22.
Identifier: DOID:0080802
Synonyms: CMDR; craniometaphyseal dysplasia, autosomal recessive type
Parent terms: is a autosomal recessive disease; is a craniometaphyseal dysplasia; is a Crouzon syndrome
